Organism: Homo sapiens
Source: Probes & Drugs

Targets (4):
- EGFR (epidermal growth factor receptor): covalent; biochemical pActivity 6.22; cellular pActivity 6.37
- IGF1R (insulin like growth factor 1 receptor): biochemical pActivity 8.22
- INSR (insulin receptor): biochemical pActivity 8.05
- KCNH2 (potassium voltage-gated channel subfamily H member 2): biochemical pActivity 5.17

Compound: PD136795
